Organism: Homo sapiens
Source: GeneSigDB
Tissue: Lymphoma
Study organism: Human
Platform: Custom cDNA Array
Source paper: PMID 12925741, Figure101

Genes (50):
- ABCC1 (ATP binding cassette subfamily C member 1 (ABCC1 blood group))
- ACTB (actin beta)
- ACTG1 (actin gamma 1)
- ACTG2 (actin gamma 2, smooth muscle)
- ACTN2 (actinin alpha 2)
- ARF6 (ARF GTPase 6)
- ATP1A1 (ATPase Na+/K+ transporting subunit alpha 1)
- BCL2A1 (BCL2 related protein A1)
- BCL2L1 (BCL2 like 1)
- BIRC3 (baculoviral IAP repeat containing 3)
- BTG1 (BTG anti-proliferation factor 1)
- CBX5 (chromobox 5)
- CTNNB1 (catenin beta 1)
- CTSH (cathepsin H)
- DOCK2 (dedicator of cytokinesis 2)
- DUSP2 (dual specificity phosphatase 2)
- EBI3 (Epstein-Barr virus induced 3)
- FCGR2B (Fc gamma receptor IIb)
- GATM (glycine amidinotransferase)
- HLA-DMA (major histocompatibility complex, class II, DM alpha)
- HLA-DPA1 (major histocompatibility complex, class II, DP alpha 1)
- HLA-DPB1 (major histocompatibility complex, class II, DP beta 1)
- HLA-DQA1 (major histocompatibility complex, class II, DQ alpha 1)
- HLA-DQB1 (major histocompatibility complex, class II, DQ beta 1)
- HLA-DRA (major histocompatibility complex, class II, DR alpha)
- HLA-DRB1 (major histocompatibility complex, class II, DR beta 1)
- IGBP1 (immunoglobulin binding protein 1)
- IL2RG (interleukin 2 receptor subunit gamma)
- LCP1 (lymphocyte cytosolic protein 1)
- LIPA (lipase A, lysosomal acid type)
- LOX (lysyl oxidase)
- LRRFIP1 (LRR binding FLII interacting protein 1)
- LTA (lymphotoxin alpha)
- LYN (LYN proto-oncogene, Src family tyrosine kinase)
- MAPK10 (mitogen-activated protein kinase 10)
- MLH1 (mutL homolog 1)
- MYD88 (MYD88 innate immune signal transduction adaptor)
- NFKB1 (nuclear factor kappa B subunit 1)
- PIK3CD (phosphatidylinositol-4,5-bisphosphate 3-kinase catalytic subunit delta)
- PLA2G1B (phospholipase A2 group IB)
- POLD4 (DNA polymerase delta 4, accessory subunit)
- PRKCD (protein kinase C delta)
- RAP1A (RAP1A, member of RAS oncogene family)
- RGS1 (regulator of G protein signaling 1)
- RPL27 (ribosomal protein L27)
- RPS6KA1 (ribosomal protein S6 kinase A1)
- TNFAIP3 (TNF alpha induced protein 3)
- UBE2L3 (ubiquitin conjugating enzyme E2 L3)
- VASP (vasodilator stimulated phosphoprotein)
- ZFP36L1 (ZFP36 like 1 zinc finger CCCH-type)

Signature: Lymphoma_Jenner03_71genes
Fig. 10. Detail of the NF-?B signature. This cluster represents genes that are overexpressed in post-GC B cell-derived tumors  and to some extent in BL.  Genes that lie on the NF-?B signaling pathway are shown in red  those shown in green lie in other B cell signaling pathways  and those shown in blue are involved in reorganization of the actin cytoskeleton.
